Disease: Atrophy of kidney
Species: Homo sapiens
Database: DisGeNET, all sources
UMLS: C0341698
Class: Disease or Syndrome

Score 0.1 to 0.3 (1):
- C12orf57 (chromosome 12 open reading frame 57)

Score below 0.1, mostly text-mined (5):
GLIS2, ACTN4, TGM2, RAPGEF5, GDF11
